GO term: cytoskeletal protein binding
Species: Candida dubliniensis CD36
Database: Gene Ontology annotations
Description: Binding to a protein component of a cytoskeleton (actin, microtubule, or intermediate filament cytoskeleton).
Identifier: GO:0008092
Parent terms: is a protein binding
Child terms with annotated genes: actin binding (20); tubulin binding (10); myosin binding (2)
Aspect: molecular function
Evidence codes: IEA electronic annotation

Genes annotated directly (1):
- SLA1 (cytoskeletal protein-binding protein): enables, IEA

Further genes annotated to more specific terms (32):
- ABP1 (Abp1p)
- PFY1 (profilin)
- ARP2 (actin-related protein 2)
- CD36_10560 (microtubule-binding protein)
- KIP1 (Kip1p)
- CD36_30210 (uncharacterized protein)
- KIP4 (Kip4p)
- KIP3 (tubulin-dependent ATPase)
- CD36_34770 (uncharacterized protein)
- ARC35 (Arc35p)
- CD36_60570 (uncharacterized protein)
- ARC15 (Arc15p)
- MYO5 (myosin 5)
- CD36_87640 (uncharacterized protein)
- CD36_80980 (uncharacterized protein)
- COF1 (cofilin)
- CD36_28670 (uncharacterized protein)
- TPM2 (tropomyosin)
- KIP2 (Kip2p)
- BNI1 (formin)
- ARC19 (Arc19p)
- ARP3 (actin-related protein 3)
- ARC40 (Arc40p)
- ABP2 (Abp2p)
- CD36_26070 (uncharacterized protein)
- CD36_21070 (uncharacterized protein)
- CD36_41840 (F-actin-capping protein subunit beta)
- BNR1 (Bnr1p)
- ARC18 (Arc18p)
- CD36_01960 (uncharacterized protein)
- SLA2 (Sla2p)
- CD36_70350 (uncharacterized protein)
